Organism: Homo sapiens
Source: Enrichr library PFOCR Pathways 2023
Set type: genes read from a pathway figure of a published paper
Resource: https://pfocr.wikipathways.org/

Genes (13):
BAX, BTLA, CD4, CD47, EGFR, JAK2, MMP2, MMP9, MTOR, NOS2, STAT3, TIMP1, TIMP2

Gene set: PMC7907026 F2
Study: PMC7907026
